# P00036 Interleukin signaling pathway

Organism: Mus musculus
Source: miEAA, miRWalk Pathways mature

microRNAs (52):
- mmu-miR-143-3p
- mmu-miR-15a-5p
- mmu-miR-223-3p
- mmu-miR-126a-3p
- mmu-miR-20a-5p
- mmu-miR-142a-3p
- mmu-miR-124-3p
- mmu-miR-155-5p
- mmu-miR-106a-5p
- mmu-miR-709
- mmu-miR-297a-5p
- mmu-miR-302d-3p
- mmu-miR-126a-5p
- mmu-miR-295-3p
- mmu-miR-324-3p
- mmu-miR-301b-3p
- mmu-miR-149-5p
- mmu-let-7a-5p
- mmu-miR-93-5p
- mmu-miR-136-5p
- mmu-miR-106b-5p
- mmu-miR-146a-5p
- mmu-miR-26a-5p
- mmu-mir-137
- mmu-miR-24-3p
- mmu-miR-181a-5p
- mmu-miR-1a-3p
- mmu-mir-100
- mmu-miR-466h-5p
- mmu-miR-7b-5p
- mmu-miR-294-3p
- mmu-let-7c-5p
- mmu-miR-19b-3p
- mmu-miR-541-5p
- mmu-miR-34b-5p
- mmu-miR-101a-3p
- mmu-miR-291b-3p
- mmu-miR-466l-3p
- mmu-miR-30e-5p
- mmu-miR-291a-3p
- mmu-miR-133a-3p
- mmu-miR-17-5p
- mmu-miR-425-5p
- mmu-miR-449a-5p
- mmu-miR-362-5p
- mmu-miR-503-5p
- mmu-miR-451a
- mmu-miR-145a-5p
- mmu-miR-758-3p
- mmu-miR-9-5p
- mmu-let-7b-5p
- mmu-miR-340-5p
